parasegment 9
Drosophila melanogaster, FlyBase phenotype annotations (phenotypic class, or the anatomical structure affected)

Embryonic metameric unit comprising the posterior compartment of abdominal segment 3 and the anterior compartment of abdominal segment 4.

Identifier: FBbt:00000147
Parent terms: is a parasegment

Genes whose perturbation gives this phenotype (4):
- abd-A (abdominal A): abd-A<M2> PMID:2575516; abd-A<C51> PMID:2575516; abd-A<D24> PMID:2575516; 8 more
- Abd-B (Abdominal B): Abd-B<M8> (ectopic, somatic clone) PMID:16453854; Abd-B<iab8-rv5> (ectopic, somatic clone) PMID:16453854; Abd-B<iab8-D16> (ectopic, somatic clone) PMID:16453854; 11 more
- eIF4A (eukaryotic translation initiation factor 4A): eIF4A<162-8> PMID:8455559; eIF4A<162-5> PMID:8455559; eIF4A<162-18> PMID:8455559; 1 more
- ftz (fushi tarazu): ftz<Δ274-302.hs> PMID:8852847; ftz<hs.PK> PMID:14654217; ftz<3-413.hs> PMID:1348571; 2 more
